Histidine methyltransferases
Homo sapiens, HGNC gene groups

Identifier: HGNC group 3368
Parent terms: subgroup of Protein methyltransferases

Members (5):
CARNMT1 DPH5 METTL18 METTL9 SETD3
